Organism: Bos taurus
Source: Gene Ontology annotations
Aspect: cellular component
Further genes annotated only to more specific terms: 1017
Evidence codes: IEA electronic annotation

Genes annotated directly (1):
- VRK2 (VRK serine/threonine kinase 2): located in, IEA

GO term: organelle envelope
A double membrane structure enclosing an organelle, including two lipid bilayers and the region between them. In some cases, an organelle envelope may have more than two membranes.
Identifier: GO:0031967
Parent terms: is a cellular anatomical structure; part of membrane-bounded organelle; part of intracellular organelle
Child terms with annotated genes: nuclear envelope (284); mitochondrial envelope (750); organelle inner membrane (509); organelle outer membrane (177); organelle envelope lumen (72)
